SNX27 (Homo sapiens): relations recorded in MSigDB transcription factor motif sets

SNX27 has its expression controlled by CEBPA; SP1; TFDP1.